Organism: Homo sapiens
Source: TFLink, small-scale evidence

Targets (1):
- TNNI1 (troponin I1, slow skeletal type): inferred by curator [ORegAnno]; PMID 15933209, 26578589

Transcription factor: NVL (nuclear VCP like)
